Organism: Candidozyma auris
Source: Gene Ontology annotations
Aspect: biological process
Evidence codes: IEA electronic annotation

Genes annotated directly: acts upstream of or within, IEA (22):
- B9J08_000667
- B9J08_001007
- B9J08_001047
- B9J08_001140
- B9J08_001337
- B9J08_001354
- B9J08_003131
- B9J08_003412
- B9J08_004247
- B9J08_004325
- CJI97_000668
- CJI97_001250
- CJI97_001466
- CJI97_002124
- CJI97_002264
- CJI97_002955
- CJI97_002972
- CJI97_003362
- CJI97_003444
- CJI97_003487
- CJI97_004312
- CJI97_005203

Further genes annotated to more specific terms (34):
B9J08_000704 B9J08_005384 CJI97_002434 CJI97_001179 B9J08_001773 CJI97_000142 CJI97_005318 B9J08_003842 RPB2 B9J08_001192 CJI97_003999 B9J08_002898 CJI97_003618 GCN5 B9J08_000916 B9J08_004025 B9J08_003990 B9J08_003242 B9J08_003717 B9J08_000215 B9J08_003087 CJI97_003915 B9J08_000762 B9J08_003425 B9J08_003862
B9J08_003940 B9J08_005113 RPB1 B9J08_004806 B9J08_001378 B9J08_003545 B9J08_005119 B9J08_004340 B9J08_002580

GO term: DNA-templated transcription initiation
The initial step of transcription, consisting of the assembly of the RNA polymerase preinitiation complex (PIC) at a gene promoter, as well as the formation of the first few bonds of the RNA transcript. Transcription initiation includes abortive initiation events, which occur when the first few nucleotides are repeatedly synthesized and then released, and ends when promoter clearance takes place.
Identifier: GO:0006352
Synonyms: DNA-dependent RNA polymerase complex assembly at promoter; DNA-dependent transcription, initiation; DNA-templated transcription, initiation; initiation of DNA-dependent transcription; initiation of transcription, DNA-dependent
Parent terms: is a RNA biosynthetic process; part of DNA-templated transcription
Child terms with annotated genes: transcription initiation at RNA polymerase I promoter (4); transcription initiation at RNA polymerase II promoter (28); transcription initiation at RNA polymerase III promoter (4); transcription initiation at mitochondrial promoter (1); transcription preinitiation complex assembly (3)
